Organism: Drosophila melanogaster
Source: FlyEnrichr library GO Biological Process 2018
Set type: genes annotated to a Gene Ontology biological process

Genes (12):
CG43324, cta, Drp1, Gbeta13F, Ggamma1, Marf, Miga, mtsh, Rala, sals, SelG, smog

Set: regulation of anatomical structure morphogenesis (GO:0022603)
